Gene set: protein phosphorylated amino acid binding
Species: Homo sapiens
Database: Harmonizome dataset GO Molecular Function Annotations 2025
Description: Interacting selectively and non-covalently with a phosphorylated amino acid residue within a protein. (Gene Ontology, GO_0045309)
Link: http://amigo.geneontology.org/amigo/term/GO:0045309
Set type: molecular function
Association: gene-molecular function associations from curated gene annotations
Measurement: association by literature curation

Genes (46):
- ABL1 (ABL proto-oncogene 1, non-receptor tyrosine kinase)
- ABL2 (ABL proto-oncogene 2, non-receptor tyrosine kinase)
- BCAR3 (BCAR3 adaptor protein, NSP family member)
- CRK (CRK proto-oncogene, adaptor protein)
- CRKL (CRK like proto-oncogene, adaptor protein)
- FBXW7 (F-box and WD repeat domain containing 7)
- FGR (FGR proto-oncogene, Src family tyrosine kinase)
- GRAP (GRB2 related adaptor protein)
- GRAP2 (GRB2 related adaptor protein 2)
- GRB2 (growth factor receptor bound protein 2)
- HCK (HCK proto-oncogene, Src family tyrosine kinase)
- IRS1 (insulin receptor substrate 1)
- LCK (LCK proto-oncogene, Src family tyrosine kinase)
- LDLRAP1 (low density lipoprotein receptor adaptor protein 1)
- MMACHC (metabolism of cobalamin associated C)
- NCK2 (NCK adaptor protein 2)
- NEDD4 (NEDD4 E3 ubiquitin protein ligase)
- PDZD2 (PDZ domain containing 2)
- PFN1 (profilin 1)
- PIK3R1 (phosphoinositide-3-kinase regulatory subunit 1)
- PIK3R2 (phosphoinositide-3-kinase regulatory subunit 2)
- PIK3R3 (phosphoinositide-3-kinase regulatory subunit 3)
- PLCG2 (phospholipase C gamma 2)
- PTPN11 (protein tyrosine phosphatase non-receptor type 11)
- PTPN3 (protein tyrosine phosphatase non-receptor type 3)
- PTPN5 (protein tyrosine phosphatase non-receptor type 5)
- PTPN6 (protein tyrosine phosphatase non-receptor type 6)
- REXO2 (RNA exonuclease 2)
- SAMSN1 (SAM domain, SH3 domain and nuclear localization signals 1)
- SEPSECS (Sep (O-phosphoserine) tRNA:Sec (selenocysteine) tRNA synthase)
- SH3BP2 (SH3 domain binding protein 2)
- SHB (SH2 domain containing adaptor protein B)
- SHC1 (SHC adaptor protein 1)
- SHC3 (SHC adaptor protein 3)
- SHD (Src homology 2 domain containing transforming protein D)
- SHE (Src homology 2 domain containing E)
- SHF (Src homology 2 domain containing F)
- STAP1 (signal transducing adaptor family member 1)
- SYK (spleen associated tyrosine kinase)
- SYNGAP1 (synaptic Ras GTPase activating protein 1)
- VAV1 (vav guanine nucleotide exchange factor 1)
- VAV2 (vav guanine nucleotide exchange factor 2)
- YES1 (YES proto-oncogene 1, Src family tyrosine kinase)
- YWHAB (tyrosine 3-monooxygenase/tryptophan 5-monooxygenase activation protein beta)
- YWHAE (tyrosine 3-monooxygenase/tryptophan 5-monooxygenase activation protein epsilon)
- YWHAZ (tyrosine 3-monooxygenase/tryptophan 5-monooxygenase activation protein zeta)
